GO term: AP-1 adaptor complex binding
Species: Saccharomyces cerevisiae S288C
Database: Gene Ontology annotations
Description: Binding to an AP-1 adaptor complex. The AP-1 adaptor complex is a heterotetrameric AP-type membrane coat adaptor complex that consists of beta1, gamma, mu1 and sigma1 subunits and links clathrin to the membrane surface of a vesicle. In at least humans, the AP-1 complex can be heterogeneric due to the existence of multiple subunit isoforms encoded by different genes (gamma1 and gamma2, mu1A and mu1B, and sigma1A, sigma1B and sigma1C).
Identifier: GO:0035650
Parent terms: is a protein-containing complex binding
Aspect: molecular function
Evidence codes: IDA direct assay

Genes annotated directly (1):
- MIL1 (Mil1p): enables, IDA (has input APM2) PMID:26658609
